Organism: Caenorhabditis elegans
Source: Alliance of Genome Resources curated wild-type expression

Genes expressed here (15):
- ace-1 (Acetylcholinesterase 1): (Nematoda Life Stage, in situ reporter) PMID:10438595
- arrd-15 (Arrestin C-terminal-like domain-containing protein;Arrestin domain-containing protein 15): (Nematoda Life Stage, in situ reporter) PMID:7581455
- cdh-4 (Cadherin-4): (Nematoda Life Stage, in situ reporter) PMID:16480708
- dhrr-1 (G_PROTEIN_RECEP_F2_4 domain-containing protein): (Nematoda Life Stage, in situ reporter) PMID:7581455
- dhs-5 (putative oxidoreductase dhs-5): (Nematoda Life Stage, in situ reporter) PMID:16480708
- egl-15 (Myoblast growth factor receptor egl-15;receptor protein-tyrosine kinase): (Nematoda Life Stage, in situ reporter) PMID:11799068
- ergi-3 (Endoplasmic reticulum-Golgi intermediate compartment protein 3): (Nematoda Life Stage, in situ reporter) PMID:16480708
- F44B9.2 (uncharacterized protein): (Nematoda Life Stage, in situ reporter) PMID:11997343
- fbxl-4 (F-box domain-containing protein): (Nematoda Life Stage, in situ reporter) PMID:11997343
- gly-18 (GLYcosylation related): (Nematoda Life Stage, in situ reporter) PMID:11744632
- M60.6 (Tetraspanin family protein): (Nematoda Life Stage, in situ reporter) PMID:16480708
- npr-16 (G-protein coupled receptors family 1 profile domain-containing protein): (Nematoda Life Stage, in situ reporter) PMID:16480708
- rbc-1 (RAVE complex protein Rav1 C-terminal domain-containing protein): (Nematoda Life Stage, in situ reporter) PMID:16480708
- rev-1 (DNA repair protein REV1): (Nematoda Life Stage, in situ reporter) PMID:16480708
- unc-53 (Adapter protein unc-53;Calponin-homology (CH) domain-containing protein): (Nematoda Life Stage, in situ reporter) PMID:12091307

Structure: M.vrpaapaa
Vulval muscle 1, of lineage M.vrpaapaa.
Identifier: WBbt:0004849
Parent terms: is a vm1
